Organism: Drosophila melanogaster
Source: Alliance of Genome Resources disease annotations
Evidence codes: IEA electronic annotation

Associated genes (3):
- dco (discs overgrown): implicated via orthology, IEA based on CSNK1D (Hsa), HRR25 (Sce)
- per (period): implicated via orthology, IEA based on PER2 (Hsa), PER3 (Hsa)
- tim (timeless): implicated, CEA (P{tim-FLAG.His.S568A}unspecified) PMID:33217322; CEA (P{tim-FLAG.His.S1404A}unspecified) PMID:33217322

Further genes annotated to more specific terms (2):
timeout phr6-4

Disease: advanced sleep phase syndrome
A sleep disorder that involves an altered circadian rhythm resulting in falling asleep in early evening and awaking very early in the morning.
Identifier: DOID:0050628
Synonyms: circadian rhythm sleep disorders; disturbed nyctohemeral rhythm; disturbed nyctohemeral rhythms; familial advanced sleep-phase syndrome; non 24 hour sleep wake disorder; nonorganic sleep wake cycle disorders
Parent terms: is a autosomal dominant disease; is a sleep disorder; is a Dyssomnias; is a Chronobiology Disorders; is a Occupational Diseases
Child terms with annotated genes: advanced sleep phase syndrome 4 (1); advanced sleep phase syndrome 1 (1); advanced sleep phase syndrome 2 (1); advanced sleep phase syndrome 3 (1); delayed sleep phase syndrome (1)
